Gene set: sequence-deletion
Species: Homo sapiens
Database: Harmonizome dataset Phosphosite Textmining Biological Term Annotations
Set type: biological term
Association: protein-biological term associations by occurrence of biological term in abstracts of publications describing phosphosite on protein
Measurement: association by text-mining

Genes (118):
- MITF (melanocyte inducing transcription factor)
- CALD1 (caldesmon 1)
- MAZ (MYC associated zinc finger protein)
- ICAM1 (intercellular adhesion molecule 1)
- MARCKS (myristoylated alanine rich protein kinase C substrate)
- RELB (RELB proto-oncogene, NF-kB subunit)
- PTPN6 (protein tyrosine phosphatase non-receptor type 6)
- MIP (major intrinsic protein of lens fiber)
- MAPK1 (mitogen-activated protein kinase 1)
- EIF2AK2 (eukaryotic translation initiation factor 2 alpha kinase 2)
- DROSHA (drosha ribonuclease III)
- EIF2S1 (eukaryotic translation initiation factor 2 subunit alpha)
- IL4R (interleukin 4 receptor)
- AKT1 (AKT serine/threonine kinase 1)
- ATF2 (activating transcription factor 2)
- PTEN (phosphatase and tensin homolog)
- G6PC1 (glucose-6-phosphatase catalytic subunit 1)
- NTRK1 (neurotrophic receptor tyrosine kinase 1)
- ADORA2A (adenosine A2a receptor)
- PPP1R12A (protein phosphatase 1 regulatory subunit 12A)
- GHR (growth hormone receptor)
- CCND1 (cyclin D1)
- BRCA2 (BRCA2 DNA repair associated)
- STMN2 (stathmin 2)
- LPXN (leupaxin)
- CD5 (CD5 molecule)
- SPHK1 (sphingosine kinase 1)
- ANP32A (acidic nuclear phosphoprotein 32 family member A)
- CFL1 (cofilin 1)
- KCNH2 (potassium voltage-gated channel subfamily H member 2)
- PRKDC (protein kinase, DNA-activated, catalytic subunit)
- ERF (ETS2 repressor factor)
- SRC (SRC proto-oncogene, non-receptor tyrosine kinase)
- SIRT1 (sirtuin 1)
- MYC (MYC proto-oncogene, bHLH transcription factor)
- ANXA1 (annexin A1)
- GP1BA (glycoprotein Ib platelet subunit alpha)
- NOS3 (nitric oxide synthase 3)
- TPT1 (tumor protein, translationally-controlled 1)
- FES (FES proto-oncogene, tyrosine kinase)
- PRKCZ (protein kinase C zeta)
- NFKBIA (NFKB inhibitor alpha)
- CDK2 (cyclin dependent kinase 2)
- TRIO (trio Rho guanine nucleotide exchange factor)
- JUND (JunD proto-oncogene, AP-1 transcription factor subunit)
- E2F1 (E2F transcription factor 1)
- STK17B (serine/threonine kinase 17b)
- TNFRSF1A (TNF receptor superfamily member 1A)
- HTR2C (5-hydroxytryptamine receptor 2C)
- REL (REL proto-oncogene, NF-kB subunit)
- PHKB (phosphorylase kinase regulatory subunit beta)
- LIMK1 (LIM domain kinase 1)
- NDRG1 (N-myc downstream regulated 1)
- MDM2 (MDM2 proto-oncogene)
- GUCY2C (guanylate cyclase 2C)
- MAP2K1 (mitogen-activated protein kinase kinase 1)
- PML (PML nuclear body scaffold)
- MAPK14 (mitogen-activated protein kinase 14)
- PDPK1 (3-phosphoinositide dependent protein kinase 1)
- MAPT (microtubule associated protein tau)
- CEACAM1 (CEA cell adhesion molecule 1)
- LRRK1 (leucine rich repeat kinase 1)
- SSB (small RNA binding exonuclease protection factor La)
- RAF1 (Raf-1 proto-oncogene, serine/threonine kinase)
- CSF2RB (colony stimulating factor 2 receptor subunit beta)
- TFAP2A (transcription factor AP-2 alpha)
- CSF3R (colony stimulating factor 3 receptor)
- PECAM1 (platelet and endothelial cell adhesion molecule 1)
- HOXB7 (homeobox B7)
- EPOR (erythropoietin receptor)
- GFAP (glial fibrillary acidic protein)
- FMR1 (fragile X messenger ribonucleoprotein 1)
- CASQ1 (calsequestrin 1)
- PTK2 (protein tyrosine kinase 2)
- APP (amyloid beta precursor protein)
- MPL (MPL proto-oncogene, thrombopoietin receptor)
- POLR2A (RNA polymerase II subunit A)
- RELA (RELA proto-oncogene, NF-kB subunit)
- PFKFB1 (6-phosphofructo-2-kinase/fructose-2,6-biphosphatase 1)
- HSPB1 (heat shock protein family B (small) member 1)
- PDCD10 (programmed cell death 10)
- MED1 (mediator complex subunit 1)
- TP53 (tumor protein p53)
- PPP1R14A (protein phosphatase 1 regulatory inhibitor subunit 14A)
- TGFBR1 (transforming growth factor beta receptor 1)
- TEK (TEK receptor tyrosine kinase)
- CSNK2B (casein kinase 2 beta)
- NFE2L2 (NFE2 like bZIP transcription factor 2)
- CASR (calcium sensing receptor)
- CAMK2A (calcium/calmodulin dependent protein kinase II alpha)
- FOS (Fos proto-oncogene, AP-1 transcription factor subunit)
- SNAP91 (synaptosome associated protein 91)
- CFTR (CF transmembrane conductance regulator)
- TARDBP (TAR DNA binding protein)
- MAPKAPK2 (MAPK activated protein kinase 2)
- MAPK3 (mitogen-activated protein kinase 3)
- ILK (integrin linked kinase)
- STAT3 (signal transducer and activator of transcription 3)
- DNM1L (dynamin 1L)
- UBA1 (ubiquitin like modifier activating enzyme 1)
- JUN (Jun proto-oncogene, AP-1 transcription factor subunit)
- CRK (CRK proto-oncogene, adaptor protein)
- PLCG1 (phospholipase C gamma 1)
- TIAM2 (TIAM Rac1 associated GEF 2)
- VIL1 (villin 1)
- AR (androgen receptor)
- GYS1 (glycogen synthase 1)
- CAV2 (caveolin 2)
- MEF2C (myocyte enhancer factor 2C)
- CDK5 (cyclin dependent kinase 5)
- EGFR (epidermal growth factor receptor)
- BCL2 (BCL2 apoptosis regulator)
- PTPN11 (protein tyrosine phosphatase non-receptor type 11)
- LMNB2 (lamin B2)
- RUNX1 (RUNX family transcription factor 1)
- CACNA1C (calcium voltage-gated channel subunit alpha1 C)
- SIRPA (signal regulatory protein alpha)
- FGFR2 (fibroblast growth factor receptor 2)
